GO term: clathrin coat disassembly
Species: Canis lupus familiaris
Database: Gene Ontology annotations
Description: The disaggregation of a clathrin coat into its constituent components; results in stripping or removing the clathrin coat from clathrin-coated vesicles (CCV) before fusing with their targets. CVVs transport cargo from plasma membrane and trans-Golgi to the endosomal system.
Identifier: GO:0072318
Synonyms: clathrin-coat disassembly; clathrin-coat uncoating; clathrin-coated vesicle uncoating
Parent terms: is a vesicle uncoating; part of clathrin-dependent endocytosis
Child terms with annotated genes: synaptic vesicle uncoating (3)
Aspect: biological process
Evidence codes: IBA biological aspect of ancestor; IEA electronic annotation

Genes annotated directly (4):
- A0A8I3PNP8: involved in, IBA
- GAK (cyclin G associated kinase): involved in, IBA; IEA
- LOC119873859 (heat shock cognate 71 kDa protein-like): involved in, IEA; IBA
- DNAJC6 (DnaJ heat shock protein family (Hsp40) member C6): involved in, IEA

Further genes annotated to more specific terms (2):
- SH3GL1 (SH3 domain containing GRB2 like 1, endophilin A2)
- SH3GL2 (SH3 domain containing GRB2 like 2, endophilin A1)
